# gamma-tubulin binding

Organism: Mus musculus
Source: Gene Ontology annotations
Aspect: molecular function
Evidence codes: IBA biological aspect of ancestor; IDA direct assay; IEA electronic annotation; ISO sequence orthology; ISS sequence or structural similarity

Binding to the microtubule constituent protein gamma-tubulin.

Genes annotated directly (21):
- B9d2 (B9 protein domain 2): enables, IDA PMID:18287022
- Bloc1s2 (biogenesis of lysosomal organelles complex-1, subunit 2): enables, IBA; IEA; ISO
- Brca2 (breast cancer 2, early onset): enables, IEA; ISO
- Brsk1 (BR serine/threonine kinase 1): enables, IDA PMID:19648910
- Cdk5rap2 (CDK5 regulatory subunit associated protein 2): enables, IBA; IEA; ISO
- Cep57 (centrosomal protein 57): enables, IEA
- Cep57l1 (centrosomal protein 57-like 1): enables, IEA
- Cep70 (centrosomal protein 70): enables, IEA
- Cimap3 (ciliary microtubule associated protein 3): enables, IDA PMID:20643351; IEA; ISO
- Cpap (centrosome assembly and centriole elongation protein): enables, ISO; IEA
- Fez1 (fasciculation and elongation protein zeta 1): enables, IDA PMID:15649943
- Lyn (Lyn proto-oncogene, Src family tyrosine kinase): enables, ISO
- Ndn (necdin, MAGE family member): enables, IDA PMID:15649943
- Ndrg1 (N-myc downstream regulated gene 1): enables, IEA; ISO
- Nedd1 (neural precursor cell expressed, developmentally down-regulated gene 1): enables, IBA
- Nme1 (NME/NM23 nucleoside diphosphate kinase 1): enables, ISO
- Ofd1 (OFD1, centriole and centriolar satellite protein): enables, IDA PMID:20230748
- Pde4b (phosphodiesterase 4B, cAMP specific): enables, IDA PMID:18983980
- Spatc1 (spermatogenesis and centriole associated 1): enables, IDA PMID:15280373
- Tubgcp3 (tubulin, gamma complex component 3): enables, IEA; IBA; ISO
- Washc1 (WASH complex subunit 1): enables, IDA PMID:20308062

Genes annotated directly: enables, ISS; ISO (5):
Arhgef7, Ddx3x, Git1, Pak1, Rab11fip5

Genes annotated directly: enables, IEA; IBA (4):
Tubgcp6, Tubgcp2, Tubgcp5, Tubgcp4

Genes annotated directly: enables, ISS; IEA; ISO (4):
- Dixdc1 (DIX domain containing 1)
- Mark4 (MAP/microtubule affinity regulating kinase 4)
- Racgap1 (Rac GTPase-activating protein 1)
- Rad51d (RAD51 paralog D)

Identifier: GO:0043015
Synonyms: gamma tubulin binding
Parent terms: is a tubulin binding
